Disease: autosomal recessive limb-girdle muscular dystrophy type 2U
Species: Xenopus tropicalis
Database: Alliance of Genome Resources disease annotations
Description: An autosomal recessive limb-girdle muscular dystrophy that has material basis in homozygous mutation in the ISPD gene on chromosome 7p21.
Identifier: DOID:0110295
Synonyms: autosomal recessive limb-girdle muscular dystrophy due to ISPD deficiency; LGMD2U; MDDGC7; muscular dystrophy-dystroglycanopathy (limb-girdle) type C7; muscular dystrophy-dystroglycanopathy (limb-girdle), type C, 7; muscular dystrophy limb-girdle type 2U
Parent terms: is a autosomal recessive limb-girdle muscular dystrophy
Evidence codes: IEA electronic annotation

Associated genes (1):
- crppa (CDP-L-ribitol pyrophosphorylase A): implicated via orthology, IEA based on CRPPA (Hsa), Crppa (Mmu)
